increased size of the cranial neural crest
Xenopus laevis, Xenbase phenotype annotations

An increase in the size of the cranial neural crest.

Identifier: XPO:0129530
Synonyms: enlarged cranial neural crest

Genes whose perturbation gives this phenotype (4):
- adam11.L (ADAM metallopeptidase domain 11 L homeolog): morpholino injection PMID:37766964
- adam11.S (ADAM metallopeptidase domain 11 S homeolog): morpholino injection PMID:37766964
- atp6v0c.L (ATPase, H+ transporting, lysosomal 16kDa, V0 subunit c L homeolog): mRNA injection PMID:21761475
- atp6v0c.S (ATPase, H+ transporting, lysosomal 16kDa, V0 subunit c S homeolog): mRNA injection PMID:21761475
